# NOL9

Organism: Homo sapiens
Source: miEAA, NPInter mature

microRNAs (15):
hsa-miR-576-3p hsa-miR-4323 hsa-miR-423-5p hsa-miR-1233-3p hsa-miR-2355-5p hsa-miR-29a-3p hsa-miR-1248 hsa-miR-744-3p hsa-miR-543 hsa-miR-1205 hsa-miR-3184-3p hsa-miR-544b hsa-miR-361-3p hsa-miR-670-3p hsa-miR-31-5p
